# ventricular cardiac muscle cell action potential

Organism: Homo sapiens
Source: miEAA, miRPathDB GO Biological process mature

microRNAs (1):
hsa-miR-133a-3p
